# SMARCC1

Organism: Homo sapiens
Source: Enrichr library huMAP
Set type: proteins that physically interact with the named protein or belong to its complex
Resource: http://proteincomplexes.org/

Genes (18):
- ACTL6A (actin like 6A)
- SMARCD1 (SWI/SNF related BAF chromatin remodeling complex subunit D1)
- BICRAL (BICRA like chromatin remodeling complex associated protein)
- SMARCD3 (SWI/SNF related BAF chromatin remodeling complex subunit D3)
- TBL1XR1 (TBL1X/Y related 1)
- BCL7C (BAF chromatin remodeling complex subunit BCL7C)
- SMARCA4 (SWI/SNF related BAF chromatin remodeling complex subunit ATPase 4)
- DPF2 (double PHD fingers 2)
- ARID1A (AT-rich interaction domain 1A)
- ARID2 (AT-rich interaction domain 2)
- PBRM1 (polybromo 1)
- SMARCA2 (SWI/SNF related BAF chromatin remodeling complex subunit ATPase 2)
- BRD7 (bromodomain containing 7)
- DPF3 (double PHD fingers 3)
- SS18L1 (SS18L1 subunit of BAF chromatin remodeling complex)
- SMARCD2 (SWI/SNF related BAF chromatin remodeling complex subunit D2)
- SMARCC2 (SWI/SNF related BAF chromatin remodeling complex subunit C2)
- SMARCE1 (SWI/SNF related BAF chromatin remodeling complex subunit E1)
